glucose-6-phosphate transport (GO:0015760)
Homo sapiens, miEAA, GO Annotations indirect mature

microRNAs (62):
hsa-miR-4534 hsa-miR-3682-3p hsa-miR-498-5p hsa-miR-584-3p hsa-miR-561-5p hsa-miR-92a-3p hsa-miR-4420 hsa-miR-335-5p hsa-miR-4286 hsa-miR-323a-5p hsa-miR-1305 hsa-miR-483-3p hsa-miR-3065-3p hsa-miR-181b-3p hsa-miR-92b-3p hsa-miR-6849-3p hsa-miR-3925-5p hsa-miR-1972 hsa-miR-142-3p hsa-miR-876-3p hsa-miR-181a-5p hsa-miR-6794-3p hsa-miR-7974 hsa-miR-32-5p hsa-miR-6871-3p
hsa-miR-136-5p hsa-miR-222-3p hsa-miR-181b-2-3p hsa-miR-3922-5p hsa-miR-4687-3p hsa-miR-769-5p hsa-miR-1250-3p hsa-miR-7845-5p hsa-miR-4329 hsa-miR-4695-5p hsa-miR-19b-3p hsa-miR-1304-3p hsa-miR-6872-3p hsa-miR-19a-3p hsa-miR-4786-5p hsa-miR-3197 hsa-miR-3123 hsa-miR-383-3p hsa-miR-1910-3p hsa-miR-4502 hsa-miR-4514 hsa-miR-4692 hsa-miR-205-3p hsa-miR-3156-5p hsa-miR-3134
hsa-miR-8082 hsa-miR-193b-3p hsa-miR-4673 hsa-miR-4291 hsa-miR-6847-5p hsa-miR-211-3p hsa-miR-1272 hsa-miR-6511a-5p hsa-miR-2467-3p hsa-miR-4645-5p hsa-miR-541-3p hsa-miR-1322
